# PMC6019481 F9

Organism: Homo sapiens
Source: Enrichr library PFOCR Pathways 2023
Set type: genes read from a pathway figure of a published paper
Resource: https://pfocr.wikipathways.org/

Genes (16):
- SYT1 (synaptotagmin 1)
- DNM1 (dynamin 1)
- NSF (N-ethylmaleimide sensitive factor, vesicle fusing ATPase)
- STXBP1 (syntaxin binding protein 1)
- AP2M1 (adaptor related protein complex 2 subunit mu 1)
- AP2A2 (adaptor related protein complex 2 subunit alpha 2)
- UNC13A (unc-13 homolog A)
- RAB3A (RAB3A, member RAS oncogene family)
- SLC17A7 (solute carrier family 17 member 7)
- NAPA (NSF attachment protein alpha)
- RIMS1 (regulating synaptic membrane exocytosis 1)
- AP2S1 (adaptor related protein complex 2 subunit sigma 1)
- CPLX1 (complexin 1)
- SNAP25 (synaptosome associated protein 25)
- VAMP2 (vesicle associated membrane protein 2)
- SLC17A6 (solute carrier family 17 member 6)

Study: PMC6019481
